Organism: Homo sapiens
Source: Rat Genome Database disease ontology annotations
Evidence codes: EXP inferred from experiment

Genes annotated directly (4):
- ATP2A2 (ATPase sarcoplasmic/endoplasmic reticulum Ca2+ transporting 2): EXP from CTD PMID:16317512
- NOS2 (nitric oxide synthase 2): EXP from CTD PMID:11927517
- PLN (phospholamban): EXP from CTD PMID:16317512
- TNF (tumor necrosis factor): EXP from CTD PMID:11927517

Disease: myocardial stunning
Prolonged dysfunction of the myocardium after a brief episode of severe ischemia, with gradual return of contractile activity.
Identifier: DOID:9767
Synonyms: Myocardial Hibernation; Stunned Myocardium
Parent terms: is a heart disease; is a myocardial infarction; is a Signs and Symptoms
